Organism: Danio rerio
Source: Gene Ontology annotations
Aspect: biological process
Evidence codes: IBA biological aspect of ancestor; IDA direct assay

Genes annotated directly (1):
- dzip1 (DAZ interacting zinc finger protein 1): acts upstream of or within, IDA PMID:15198976

Genes annotated directly: involved in, IBA (6):
- kpna1 (karyopherin subunit alpha 1)
- kpna3 (karyopherin subunit alpha 3)
- kpna5 (karyopherin subunit alpha 5)
- kpna6 (karyopherin subunit alpha 6)
- nup35 (nucleoporin 35)
- nup54 (nucleoporin 54)

GO term: NLS-bearing protein import into nucleus
The directed movement of a protein bearing a nuclear localization signal (NLS) from the cytoplasm into the nucleus, across the nuclear envelope.
Identifier: GO:0006607
Synonyms: NLS-bearing substrate import into cell nucleus; NLS-bearing substrate import into nucleus; NLS-bearing substrate transport from cytoplasm to nucleus; NLS-bearing substrate-nucleus import
Parent terms: is a protein import into nucleus
